GO term: phosphatidylinositol-3,5-bisphosphate phosphatase activity
Species: Bos taurus
Database: Gene Ontology annotations
Description: Catalysis of the reaction: 1-phosphatidyl-1D-myo-inositol 3,5-bisphosphate + H2O = 1-phosphatidyl-1D-myo-inositol phosphate + phosphate.
Identifier: GO:0106018
Parent terms: is a phosphatidylinositol bisphosphate phosphatase activity
Child terms with annotated genes: phosphatidylinositol-3,5-bisphosphate 5-phosphatase activity (1); phosphatidylinositol-3,5-bisphosphate 3-phosphatase activity (8)
Aspect: molecular function
Evidence codes: IBA biological aspect of ancestor

Genes annotated directly (2):
- MTMR8 (myotubularin related protein 8): enables, IBA
- MTMR6 (myotubularin related protein 6): enables, IBA

Further genes annotated to more specific terms (9):
FIG4, MTM1, MTMR14, MTMR2, MTMR3, MTMR4, PTPRQ, SYNJ1, SYNJ2
